# generalized epilepsy with febrile seizures plus

Organism: Danio rerio
Source: Alliance of Genome Resources disease annotations
Evidence codes: IEA electronic annotation

An generalized epilepsy that is characterized by febrile seizures often with accessory afebrile generalized tonic-clonic seizures with childhood onset.

Associated genes (14):
- gabrd (gamma-aminobutyric acid type A receptor subunit delta): implicated via orthology, IEA based on GABRD (Hsa)
- gabrg2 (gamma-aminobutyric acid type A receptor subunit gamma2): implicated via orthology, IEA based on Gabrg2 (Mmu)
- scn12aa (sodium channel, voltage gated, type XII, alpha a): implicated via orthology, IEA based on para (Dme)
- scn1ba (sodium channel, voltage-gated, type I, beta a): implicated via orthology, IEA based on Scn1b (Mmu)
- scn1bb (sodium channel, voltage-gated, type I, beta b): implicated via orthology, IEA based on Scn1b (Mmu)
- scn1laa (sodium channel, voltage-gated, type I-like, alpha): implicated via orthology, IEA based on SCN1A (Hsa), Scn1a (Mmu), para (Dme)
- scn1lab (sodium channel, voltage-gated, type I like, alpha b): implicated via orthology, IEA based on SCN1A (Hsa), Scn1a (Mmu), para (Dme)
- scn4aa (sodium channel, voltage-gated, type IV, alpha, a): implicated via orthology, IEA based on para (Dme)
- scn4ab (sodium channel, voltage-gated, type IV, alpha, b): implicated via orthology, IEA based on para (Dme)
- scn5lab (sodium channel, voltage gated, type V-like, alpha b): implicated via orthology, IEA based on para (Dme)
- scn8aa (sodium channel, voltage gated, type VIII, alpha subunit a): implicated via orthology, IEA based on para (Dme)
- scn8ab (sodium channel, voltage gated, type VIII, alpha subunit b): implicated via orthology, IEA based on para (Dme)
- si:ch211-225p5.8 (si:ch211-225p5.8): implicated via orthology, IEA based on Scn1b (Mmu)
- slc32a1 (solute carrier family 32 member 1): implicated via orthology, IEA based on SLC32A1 (Hsa)

Further genes annotated to more specific terms (1):
stx1b

Identifier: DOID:0060170
Synonyms: GEFS+
Parent terms: is a Febrile Seizures; is a Idiopathic Generalized Epilepsy
Child terms with annotated genes: generalized epilepsy with febrile seizures plus 2 (8); generalized epilepsy with febrile seizures plus 9 (1); generalized epilepsy with febrile seizures plus 1 (3)
